Organism: Drosophila melanogaster
Source: Alliance of Genome Resources disease annotations
Evidence codes: IEA electronic annotation

Associated genes (1):
- svp (seven up): implicated via orthology, IEA based on NR2F1 (Hsa), Nr2f1 (Mmu)

Disease: Bosch-Boonstra-Schaaf optic atrophy syndrome
A syndrome characterized by delayed development, moderate intellectual disability, and optic atrophy that has material basis in heterozygous mutation in the NR2F1 gene on chromosome 5q15.
Identifier: DOID:0112226
Synonyms: BBSOAS; NR2F1-RELATED CONDITION; NR2F1-RELATED DISORDERS; optic atrophy-intellectual disability syndrome
Parent terms: is a autosomal dominant disease; is a syndromic intellectual disability; is a syndrome; is a Hereditary Optic Atrophies; is a Developmental Disabilities
